Gene set: YBX1 human tf ARCHS4 coexpression
Species: Homo sapiens
Database: Enrichr library ARCHS4 TFs Coexp
Set type: genes whose expression correlates most with the named gene across public RNA-seq samples
Resource: http://amp.pharm.mssm.edu/archs4

Genes (299):
AARS1 ABL1 ACIN1 AFG3L2 AHCY AK2 AKT1 ALYREF ANAPC1 ANKRD52 ANP32A ANP32B AP2B1 AP3D1 APH1A ARHGDIA ATAD3A ATF4 ATXN2L ATXN7L3 B4GALT2 BAG6 BLTP2 BOP1 C1QBP
CAD CALR CANX CAP1 CAPRIN1 CARM1 CCAR2 CCT3 CCT7 CDC20 CDC25A CDC37 CDK16 CDKN2C CENPB CHAF1A CHD4 CHD8 CHERP CIZ1 CKAP5 CLPTM1L CLUH CNOT1 CNOT3
CPSF7 CTB-50L17.10 DAZAP1 DCAF15 DDB1 DDX21 DDX23 DDX42 DDX54 DHFR DHX37 DHX38 DHX9 DIAPH1 DLST DUS1L EEF1G EEF2 EIF3A EIF3B EIF3C EIF4B EIF4G1 EIF4H EIF5A
ENTR1 ERF ETF1 FAM168B FBXL19 FKBP4 FOXM1 FSCN1 FUBP3 FUS GALNT2 GANAB GATAD2A GCN1 GLYR1 GNB1 GSPT1 GTF3C1 H2AX HASPIN HCFC1 HDAC1 HDLBP HIRA HK1
HMGA1 HNRNPA2B1 HNRNPA3 HNRNPAB HNRNPD HNRNPK HNRNPL HNRNPM HNRNPU HNRNPUL1 HNRNPUL2 HNRNPUL2-BSCL2 HSPA9 HUWE1 HYOU1 ICMT ILF3 INCENP INTS1 IPO4 IPO5 IPO7 IRAK1 JPT2 KDM1A
KDM5C KHDRBS1 KHSRP KIFC1 KPNB1 LARP1 LDB1 LMNB1 LMNB2 LONP1 LRFN4 LRRC59 LSM14B MAZ MCM2 MCM4 MDC1 MFN2 MKI67 MLEC MTA1 MTA2 MTHFD1L MTOR MYBBP1A
MYBL2 NACC1 NCAPD2 NCAPG2 NELFB NME2 NMT1 NOC2L NOL6 NOMO1 NONO NOP14 NOP9 NPM3 NSD2 NSUN2 NT5DC2 NUP153 NUP188 NUP205 PA2G4 PABPC1 PABPC4 PARP1 PBX2
PDAP1 PDCD11 PES1 PHB2 PIP5K1A PKM PKN1 POLD1 POM121 PPM1G PPP1R14B PPP5C PPP6R1 PRKCSH PRKDC PRMT1 PRPF19 PRPF8 PRRC2A PSMD3 PTBP1 PTPN11 RAB35 RABL6 RAC3
RAD23B RANBP1 RAVER1 RCC1 RCC2 RECQL4 RNF40 RPL12 RPL23AP42 RPL4 RPL7A RPL8 RPS17 RPS2 RPSA RRP1B SAFB SAPCD2 SART1 SCAF1 SCRIB SENP3 SERBP1 SETD1A SF1
SF3A1 SF3B2 SF3B3 SFPQ SLC1A5 SLC39A7 SLC4A2 SMARCA4 SMARCC1 SMARCD1 SMARCD2 SMC1A SMG5 SMPD4 SND1 SNRNP200 SNRPA SPINDOC SRF SRM SRRT SRSF1 SRSF9 SSRP1 STIP1
STRN4 SUPT6H SYNCRIP SZRD1 TAF15 TCF3 TCOF1 TFDP1 THOP1 TKT TNPO1 TOMM20 TOMM40 TOP1 TPX2 TRAF7 TRAP1 TRIM28 TTLL12 U2AF2 UBA1 UBA2 UBAP2L UBE2E1 UBE2M
UBE2S UBE3C UBFD1 UBQLN1 UBTF UPF1 USP19 USP5 VARS1 VCP WDR5 XPO5 XPO7 XPOT YKT6 ZBTB12 ZC3H7B ZFP91 ZMYND19 ZNF282 ZNF598 ZNF664 ZNF768 ZNF777
